Organism: Homo sapiens
Source: Harmonizome dataset HPO Gene-Disease Associations
Set type: phenotype
Association: gene-phenotype associations by mapping disease genes to disease phenotypes
Measurement: association by data aggregation

Genes (43):
- AGK (acylglycerol kinase)
- BCOR (BCL6 corepressor)
- BFSP2 (beaded filament structural protein 2)
- CAV1 (caveolin 1)
- COL11A1 (collagen type XI alpha 1 chain)
- COL18A1 (collagen type XVIII alpha 1 chain)
- COL4A1 (collagen type IV alpha 1 chain)
- COL4A5 (collagen type IV alpha 5 chain)
- CRYAB (crystallin alpha B)
- CRYBA1 (crystallin beta A1)
- CRYBA2 (crystallin beta A2)
- CRYGB (crystallin gamma B)
- CRYGC (crystallin gamma C)
- CRYGD (crystallin gamma D)
- CTDP1 (CTD phosphatase 1)
- DOCK6 (dedicator of cytokinesis 6)
- EPG5 (ectopic P-granules 5 autophagy tethering factor)
- EPHA2 (EPH receptor A2)
- ETFA (electron transfer flavoprotein subunit alpha)
- ETFB (electron transfer flavoprotein subunit beta)
- ETFDH (electron transfer flavoprotein dehydrogenase)
- FAM111A (FAM111 trypsin like peptidase A)
- FTL (ferritin light chain)
- GJA8 (gap junction protein alpha 8)
- HYCC1 (hyccin PI4KA lipid kinase complex subunit 1)
- KCTD1 (potassium channel tetramerization domain containing 1)
- KIF1B (kinesin family member 1B)
- MYH9 (myosin heavy chain 9)
- NHS (NHS actin remodeling regulator)
- OCRL (OCRL inositol polyphosphate-5-phosphatase)
- PEX11B (peroxisomal biogenesis factor 11 beta)
- PEX7 (peroxisomal biogenesis factor 7)
- PHGDH (phosphoglycerate dehydrogenase)
- POMT1 (protein O-mannosyltransferase 1)
- RAB3GAP1 (RAB3 GTPase activating protein catalytic subunit 1)
- RAB3GAP2 (RAB3 GTPase activating non-catalytic protein subunit 2)
- RET (ret proto-oncogene)
- SDHB (succinate dehydrogenase complex iron sulfur subunit B)
- SDHD (succinate dehydrogenase complex subunit D)
- SIL1 (SIL1 nucleotide exchange factor)
- TBC1D20 (TBC1 domain family member 20)
- VHL (von Hippel-Lindau tumor suppressor)
- WFS1 (wolframin ER transmembrane glycoprotein)

Set: congenital cataract
A congenital cataract. (Human Phenotype Ontology, HP_0000519)
Link: http://compbio.charite.de/hpoweb/showterm?id=HP:0000519
